Organism: Homo sapiens
Source: Probes & Drugs

Targets (13):
- ADORA3 (adenosine A3 receptor): biochemical pActivity 6.08
- ADRA1A (adrenoceptor alpha 1A): cellular pActivity 5.23
- AR (androgen receptor): biochemical pActivity 6.9
- CHRM1 (cholinergic receptor muscarinic 1): cellular pActivity 5.51
- CHRM2 (cholinergic receptor muscarinic 2): biochemical pActivity 5.03
- CYP2C19 (cytochrome P450 family 2 subfamily C member 19): cellular pActivity 6.1
- FTL (ferritin light chain): biochemical pActivity 4.53
- MAPT (microtubule associated protein tau): biochemical pActivity 4.6
- NR3C1 (nuclear receptor subfamily 3 group C member 1): cellular pActivity 6.36
- PGR (progesterone receptor): biochemical pActivity 7.99
- RORC (RAR related orphan receptor C): biochemical pActivity 5.1
- SLC6A2 (solute carrier family 6 member 2): biochemical pActivity 4.72
- TBXA2R (thromboxane A2 receptor): cellular pActivity 5.01

Compound: NORETHINDRONE ACETATE
